# PMC3145766-pone.0022856.s007.xlsx-Down-reg-overrep-bp-BINGO-Unnamed 39

Organism: Homo sapiens
Source: Enrichr library Rummagene signatures
Set type: gene sets mined from supplementary tables of open-access papers
Resource: https://rummagene.com/

Labelled down (10):
ADSS2, AGTRAP, EPCAM, KRT19, LEFTY1, LSM4, MELK, PCOLCE2, RNF144B, SPDL1

Study: PMC3145766
